phosphatidylinositol-4,5-bisphosphate phospholipase C activity
Gallus gallus, Gene Ontology annotations

Catalysis of the reaction: a 1,2-diacyl-sn-glycero-3-phospho-(1D-myo-inositol-4,5-bisphosphate) + H2O = 1D-myo-inositol 1,4,5-trisphosphate + a 1,2-diacyl-sn-glycerol + H+.

Identifier: GO:0004435
Synonyms: 1-phosphatidylinositol-4,5-bisphosphate phosphodiesterase activity; phosphatidylinositol-4,5-bisphosphate phospholipase C-type activity
Parent terms: is a C-type glycerophospholipase activity
Aspect: molecular function
Evidence codes: EXP inferred from experiment; IBA biological aspect of ancestor; IEA electronic annotation; ISS sequence or structural similarity

Genes annotated directly (2):
- GDPD5 (glycerophosphodiester phosphodiesterase domain containing 5): enables, EXP PMID:23329048
- PLCZ1 (phospholipase C zeta 1): enables, IEA; ISS; IBA

Genes annotated directly: enables, IEA; IBA (13):
- PLCD3 (phospholipase C delta 3)
- PLCE1 (phospholipase C epsilon 1)
- PLCD4 (phospholipase C delta 4)
- PLCB2 (phospholipase C beta 2)
- PLCD1 (phospholipase C delta 1)
- PLCG1 (phospholipase C gamma 1)
- PIBPPDD4L (phospholipase C, delta 4)
- PLCB1 (phospholipase C beta 1)
- PLCH1 (phospholipase C eta 1)
- PLCL2 (phospholipase C like 2)
- PLCL1 (phospholipase C like 1)
- PLCH2 (phospholipase C eta 2)
- PLCG1L (phospholipase C gamma 1 like)

Genes annotated directly: enables, IEA (8):
PLCB4, PLCG2, A0A8V0Y0K6, A0A8V0X1S7, A0A8V0YM76, LOC100857609, RPS6KB1, A0A8V0X7U0
